homoserine kinase activity
Escherichia coli K-12, Gene Ontology annotations

Catalysis of the reaction: L-homoserine + ATP = O-phospho-L-homoserine + ADP + 2 H+.

Identifier: GO:0004413
Parent terms: is a phosphotransferase activity, alcohol group as acceptor; is a amino acid kinase activity
Aspect: molecular function
Evidence codes: IDA direct assay; IEA electronic annotation

Genes annotated directly (1):
- thrB (homoserine kinase): enables, IDA PMID:177283; IEA
